microRNA set: serine binding (GO:0070905)
Species: Mus musculus
Database: miEAA, GO Annotations indirect mature

microRNAs (2):
mmu-miR-223-3p, mmu-miR-30e-5p
